Gene list: TG(16:1(9Z)/18:0/20:0)[iso6]
Species: Homo sapiens
Database: Harmonizome dataset HMDB Metabolites of Enzymes
Link: http://www.hmdb.ca/metabolites/HMDB05422
Set type: metabolite
Association: protein-metabolite associations by manual literature curation
Measurement: association by literature curation

Genes (30):
- PLIN4 (perilipin 4)
- PNLIPRP3 (pancreatic lipase related protein 3)
- LIPA (lipase A, lysosomal acid type)
- APOC2 (apolipoprotein C2)
- P4HB (prolyl 4-hydroxylase subunit beta)
- MOGAT2 (monoacylglycerol O-acyltransferase 2)
- CEL (carboxyl ester lipase)
- LIPE (lipase E, hormone sensitive type)
- PNLIPRP1 (pancreatic lipase related protein 1)
- DGAT1 (diacylglycerol O-acyltransferase 1)
- GPAT3 (glycerol-3-phosphate acyltransferase 3)
- CPT1B (carnitine palmitoyltransferase 1B)
- PNLIP (pancreatic lipase)
- CES1 (carboxylesterase 1)
- DGAT2 (diacylglycerol O-acyltransferase 2)
- LIPG (lipase G, endothelial type)
- CPT2 (carnitine palmitoyltransferase 2)
- LIPC (lipase C, hepatic type)
- PNPLA2 (patatin like domain 2, triacylglycerol lipase)
- LIPF (lipase F, gastric type)
- MTTP (microsomal triglyceride transfer protein)
- PNPLA4 (patatin like domain 4, phospholipase and triacylglycerol lipase)
- MOGAT3 (monoacylglycerol O-acyltransferase 3)
- CPT1A (carnitine palmitoyltransferase 1A)
- LPL (lipoprotein lipase)
- PLB1 (phospholipase B1)
- PNPLA3 (patatin like domain 3, 1-acylglycerol-3-phosphate O-acyltransferase)
- MGLL (monoglyceride lipase)
- MOGAT1 (monoacylglycerol O-acyltransferase 1)
- PNLIPRP2 (pancreatic lipase related protein 2 (gene/pseudogene))
